negative regulation of neuron differentiation (GO:0045665)
Drosophila melanogaster, FlyEnrichr library GO Biological Process GeneRIF Predicted zscore

Set type: genes predicted for the term from their co-expression with genes already linked to it

Genes (18):
pod1 shg CtBP Prp40 pzg Cep135 Wnt5 ADD1 CoRest jumu Ino80 XNP nito Top2 Chro egg Cbp80 Utx
